deNEDDylase activity
Candida dubliniensis CD36, Gene Ontology annotations

An isopeptidase activity that cleaves NEDD8 from a target protein to which it is conjugated.

Identifier: GO:0019784
Synonyms: NEDD8-specific protease activity
Parent terms: is a ubiquitin-like protein peptidase activity
Aspect: molecular function
Evidence codes: IEA electronic annotation

Genes annotated directly (3):
- CD36_05970 (ubiquitin-specific protease): enables, IEA
- ULP1 (Ulp1p): enables, IEA
- YUH2 (Yuh2p): enables, IEA
